# 5-Alpha Reductase Deficiency

Organism: Homo sapiens
Source: Harmonizome dataset DisGeNET Gene-Disease Associations
Set type: disease
Association: gene-disease associations curated from genetic association studies
Measurement: genetic association by data aggregation from genome-wide association and other genetic association studies

Genes (8):
AR, GART, GHR, HSD17B3, PAICS, PRPH2, SHBG, SRD5A2

Link: https://www.disgenet.org/browser/0/1/0/C3669122
